Phenotype: whole organism
Organism: Danio rerio
Source: ZFIN single-gene phenotypes, by affected structure or process (part 11 of 15)
Aspect: zebrafish anatomy
Further genes annotated only to more specific terms: 4075
Anatomical structure that is an individual member of Danio rerio.
Identifier: ZFA:0001094
Synonyms: multi-cellular organism
Parent terms: is a anatomical structure
Child terms with annotated genes: male organism (192); female organism (191); compound organ (5034); embryonic structure (906); organism subdivision (4720); anatomical system (6111); portion of organism substance (709); cell (3146)

Genes whose perturbation gives this phenotype, continued:
- dynlt2b (dynein light chain Tctex-type 2B): (edematous) WT + MO1-dynlt2b + MO4-tp53 ZDB-PUB-170214-174
- unm_tc226c: (decreased mobility) unm_tc226c<tc226c/tc226c> ZDB-PUB-970210-34; (viability) unm_tc226c<tc226c/tc226c> ZDB-PUB-970210-34
- hsp90aa1.2: (curved) WT + MO1-hsp90aa1.2 ZDB-PUB-070629-29
- impdh1b: (increased length) AB + MO1-impdh1b ZDB-PUB-150226-2
- slincr: (increased amount) WT + MO1-slincr ZDB-PUB-170408-7; (decreased amount) WT + MO1-slincr ZDB-PUB-170408-7
- pkd2 (polycystic kidney disease 2): (decreased amount) TU + MO3-pkd2 ZDB-PUB-180313-8; (anterior-posterior axis curved dorsal) WT + MO5-pkd2 ZDB-PUB-060906-19; (curved dorsal) WT + MO4-pkd2 ZDB-PUB-140513-85; 28 more
- hmox1a: (decreased amount) WT + MO2-hmox1a ZDB-PUB-160320-6; (deformed) AB/TU + CRISPR1-hmox1a + CRISPR2-hmox1a + CRISPR3-hmox1a + CRISPR4-hmox1a ZDB-PUB-220203-9; (decreased amount) WT + MO2-hmox1a ZDB-PUB-160902-5; 7 more
- cyba: (decreased amount) cyba<sa11798/sa11798> ZDB-PUB-191115-1
- setdb2: (increased amount) WT + MO1-setdb2 ZDB-PUB-140604-3
- znf45l: (decreased length) AB + MO2-znf45l ZDB-PUB-131218-10; (anterior region necrotic) AB + MO2-znf45l ZDB-PUB-131218-10
- prrx1a: (absent) prrx1a<hu13762/hu13762> ZDB-PUB-201002-141; (absent) prrx1a<hu13685/hu13685> ZDB-PUB-201002-141
- lpar2b: (has fewer parts of type posterior lateral line neuromast) zf551Tg + MO2-lpar2b ZDB-PUB-180227-6; (has fewer parts of type posterior lateral line neuromast) zf551Tg + MO3-lpar2b ZDB-PUB-180227-6
- tmem18: (decreased amount) AB + MO1-tmem18 ZDB-PUB-201022-14
- pth1a: (decreased amount) WT + MO2-pth1a ZDB-PUB-150415-2
- sad: (apoptotic) sad<m367/m367> (AB) ZDB-PUB-970210-18
- snapc4: (decreased size) WT + MO6-snapc4 ZDB-PUB-120416-6
- unm_tt227d: (uncoordinated) unm_tt227d<tt227d/tt227d> ZDB-PUB-970210-19
- psm8: (lethal (sensu genetics)) psm8<zf124/zf124> (AB) ZDB-PUB-080826-21
- yug: (uncoordinated) yug<tc1/tc1> ZDB-PUB-970210-19; (lethal (sensu genetics)) yug<tc1/tc1> ZDB-PUB-060503-2
- smad4a: (decreased amount) smad4a<fci101/fci101> ZDB-PUB-211106-4; (increased amount) smad4a<fci101/fci101> ZDB-PUB-211106-4; (wholly dorsalized) WT + MO1-smad4a ZDB-PUB-140502-19; 6 more
- unm_tc311x: (shape) unm_tc311x<tc311x> (TU) ZDB-PUB-060503-2
- flnca: (decreased mobility) WT + MO2-flnca ZDB-PUB-150414-8
- wfs1b: (decreased amount) wfs1b<sa16422/sa16422> (AB) ZDB-PUB-220325-13; (ATP biosynthetic process decreased process quality) wfs1b<sa16422/sa16422> (AB) ZDB-PUB-220325-13; (dead) wfs1b<sa16422/sa16422> (AB) ZDB-PUB-211019-4; 9 more
- vash1: (decreased amount) WT + MO2-vash1 ZDB-PUB-210207-16; (decreased amount) WT + MO3-vash1 ZDB-PUB-210207-16; (decreased amount) WT + MO1-vash1 ZDB-PUB-210207-16
- znf143a: (increased amount) AB/TL + CRISPR1-znf143a + CRISPR2-znf143a + CRISPR3-znf143a ZDB-PUB-200124-1; (decreased amount) AB/TL + CRISPR1-znf143a + CRISPR2-znf143a + CRISPR3-znf143a ZDB-PUB-200124-1
- zbtb42 (zinc finger and BTB domain containing 42): (decreased length) WT + MO1-zbtb42 ZDB-PUB-140728-23; (decreased mobility) WT + MO1-zbtb42 ZDB-PUB-140728-23
- shroom4: (absent) AB/TL + MO1-shroom4 ZDB-PUB-221116-7; (viability) AB/TL + MO1-shroom4 ZDB-PUB-221116-7
- api5: (malformed) WIK + CRISPR3-api5 ZDB-PUB-220514-8
- unm_m502: (shape) unm_m502<m502> (AB) ZDB-PUB-060503-2
- unm_te356b: (uncoordinated) unm_te356b<te356b/te356b> ZDB-PUB-970210-19
- eaf1: (decreased length) AB + MO1-eaf1 ZDB-PUB-090424-17
- dsg2.1: (dead) TL + MO1-dsg2.1 ZDB-PUB-120117-1; (anterior-posterior axis decreased length) TL + MO1-dsg2.1 ZDB-PUB-120117-1
- epha2a: (decreased length) WT + MO1-epha2a ZDB-PUB-210307-20
- mtm1 (myotubularin 1): (decreased mobility) mtm1<zf711/zf711> (AB) ZDB-PUB-160823-2; (decreased length) WT + MO3-mtm1 ZDB-PUB-100420-43; (increased amount) mtm1<zf711/zf711> (AB) ZDB-PUB-220317-6; 6 more
- sox2: (increased amount) WT + MO4-sox2 ZDB-PUB-160220-2; (decreased length) WT + MO6-sox2 ZDB-PUB-140410-26
- sphk1: (decreased amount) WIK + MO1-sphk1 ZDB-PUB-170805-4
- myca: (decreased amount) y1Tg + MO1-myca ZDB-PUB-170214-321
- gan: (locomotion decreased process quality) gan<zf3428/zf3428> (AB) ZDB-PUB-190911-9; (motor behavior decreased process quality) gan<zf3428/zf3428> (AB) ZDB-PUB-190911-9; (motor behavior decreased process quality) AB + MO1-gan ZDB-PUB-190911-9; 2 more
- cfl1: (axis increased width) AB/TU + MO2-cfl1 ZDB-PUB-110110-17; (curved) AB + MO2-cfl1 ZDB-PUB-151226-2; (axis decreased length) AB/TU + MO2-cfl1 ZDB-PUB-110110-17; 2 more
- fntb: (decreased size) twu34Tg + MO2-fntb ZDB-PUB-141218-3
- dlat: (lethargic) dlat<m631/m631> ZDB-PUB-130402-1; (pyruvate increased amount) dlat<a13/a13> (AB) ZDB-PUB-040319-7; (dead) dlat<a13/a13> (AB) ZDB-PUB-040319-7; 2 more
- lpin1a: (increased amount) ck1Tg + MO2-lpin1a ZDB-PUB-210120-2; (decreased amount) AB + MO2-lpin1a ZDB-PUB-210120-2; (decreased amount) ck1Tg + MO2-lpin1a ZDB-PUB-210120-2; 2 more
- dag1: (decreased speed) dag1<cl500/cl500> (AB) ZDB-PUB-110214-7; (dead) y1Tg + MO1-dag1 ZDB-PUB-110921-31; (dystrophic) WT + MO1-dag1 ZDB-PUB-020708-4
- ift172: (curved ventral) WT + MO2-ift172 ZDB-PUB-131119-25; (curved ventral) ift172<hi2211Tg/hi2211Tg> (AB/TU) ZDB-PUB-091215-49; (dead) ift172<uab11/uab11> (AB) ZDB-PUB-221220-6; 7 more
- thrb (thyroid hormone receptor beta): (increased amount) WT + CRISPR1-thrb ZDB-PUB-190402-10; (has extra parts of type thyroid follicle) AB + MO4-thrb ZDB-PUB-160124-1; (dead) AB + MO4-thrb ZDB-PUB-160124-1; 10 more
- rgma: (anterior-posterior axis shortened) AB + CRISPR1-rgma + CRISPR2-rgma ZDB-PUB-190811-5; (anterior-posterior axis shortened) AB + MO2-rgma ZDB-PUB-190811-5; (decreased pigmentation) AB + MO2-rgma ZDB-PUB-190811-5; 3 more
- rps8a: (decreased size) rps8a<hi1974Tg/+> (AB/TU) ZDB-PUB-090106-5; (quality) rps8a<hi1974Tg> ZDB-PUB-060503-2
- tar: (desaturated yellow) tar<td9/td9> ZDB-PUB-970210-33
- drd2a (dopamine receptor D2a): (decreased length) WT + MO1-drd2a ZDB-PUB-051214-22
- trdn: (decreased amount) WT + MO3-trdn ZDB-PUB-210929-14
- rer1: (anterior-posterior axis bent) AB + MO2-rer1 ZDB-PUB-130403-6; (anterior-posterior axis bent) AB + MO3-rer1 + MO5-tp53 ZDB-PUB-130403-6; (anterior-posterior axis bent) AB + MO1-rer1 + MO5-tp53 ZDB-PUB-130403-6
- pax1b: (lacks parts or has fewer parts of type pectoral fin bud) AB + MO1-pax1b + MO2-pax1b ZDB-PUB-140910-7; (lacks parts or has fewer parts of type pectoral fin) AB + MO1-pax1b + MO2-pax1b ZDB-PUB-140910-7; (anterior-posterior axis increased curvature) AB + MO1-pax1b ZDB-PUB-140321-46
- ptgfrna: (increased amount) ptgfrna<ya2189/ya2189> ZDB-PUB-161227-1
- cryabb: (decreased mobility) WT + MO1-cryabb ZDB-PUB-150414-8
- grna: (increased amount) grna<zf3533/zf3533> (TU) ZDB-PUB-210123-22; (anterior-posterior axis decreased length) ml2Tg + MO4-grna ZDB-PUB-170331-2; (swimming behavior decreased process quality) grna<zf3533/zf3533> (TU) ZDB-PUB-210123-22; 6 more
- ham: (lethal (sensu genetics)) ham<te296c/te296c> ZDB-PUB-060503-2; (lethal (sensu genetics)) ham<to16/to16> ZDB-PUB-060503-2; (decreased length) ham<to16/to16> ZDB-PUB-970210-30; 1 more
- klf2a: (increased amount) klf2a<fdu031/fdu031> ZDB-PUB-200422-33; (decreased amount) klf2a<fdu031/fdu031> ZDB-PUB-200422-33
- unm_m471: (shape) unm_m471<m471> (AB) ZDB-PUB-060503-2
- ctcf: (morphology) WT + MO1-ctcf ZDB-PUB-100621-29; (decreased length) WT + MO3-ctcf ZDB-PUB-110207-26; (decreased pigmentation) ctcf<upo370/upo370> ZDB-PUB-210915-2; 12 more
- ptk7a: (anterior-posterior axis condensed) ptk7a<hsc9/hsc9> ZDB-PUB-130410-17; (anatomical axis curved) ptk7a<hsc9/hsc9> ZDB-PUB-130410-17; (shortened) ptk7a<hsc9/hsc9> ZDB-PUB-130410-17; 3 more
- cam: (dead) cam<cz32/cz32> (AB) ZDB-PUB-080902-16; (edematous) cam<cz32/cz32> (AB) ZDB-PUB-080902-16
- unm_t30347: (curved) unm_t30347<t30347> (TU) ZDB-PUB-060606-1
- esco2: (shortened) WT + MO1-esco2 ZDB-PUB-131112-2; (decreased size) WT + MO1-esco2 ZDB-PUB-110609-59; (viability) esco2<hi2865Tg/hi2865Tg> ZDB-PUB-040708-1; 3 more
- sub: (balance) sub<tq289a/tq289a> ZDB-PUB-970210-20
- snrnp200: (anterior-posterior axis curved) WT + MO1-snrnp200 ZDB-PUB-150703-2; (decreased life span) WT + MO1-snrnp200 ZDB-PUB-210209-9; (morphology) WT + MO1-snrnp200 ZDB-PUB-210209-9; 1 more
- tpte: (decreased length) tpte<ou1003/ou1003> (RW) ZDB-PUB-220914-1; (semi-viable) tpte<ou1003/ou1003> (RW) ZDB-PUB-220914-1; (viability) tpte<ou1003/ou1003> (RW) ZDB-PUB-220914-1
- ugdh: (decreased life span) ugdh<m151/m151> ZDB-PUB-200201-8; (decreased length) ugdh<m151/m151> (AB) ZDB-PUB-970210-31; (increased width) ugdh<m310/m310> ZDB-PUB-140321-42; 2 more
- etv6 (ETS variant transcription factor 6): (decreased amount) WT + MO1-etv6 ZDB-PUB-141005-5; (increased amount) WT + MO1-etv6 ZDB-PUB-141005-5; (increased amount) WT + MO2-etv6 ZDB-PUB-141005-5; 7 more
- afg1lb: (anterior-posterior axis curved) AB + MO1-afg1lb ZDB-PUB-140821-3
- usp18: (decreased size) WT + MO1-usp18 ZDB-PUB-100105-30
- scrib: (decreased amount) scrib<zf2209/zf2209> ZDB-PUB-180313-8; (quality) scrib<rw16/rw16> ZDB-PUB-060503-2; (quality) scrib<rw468/rw468> ZDB-PUB-060503-2
- sdc4 (syndecan 4): (increased amount) AB + MO3-sdc4 ZDB-PUB-160505-3
- bdd: (shape) bdd<cm6> ZDB-PUB-060503-2
- piwil2: (increased distribution) AB + MO1-piwil2 ZDB-PUB-110609-33; (wholly dorsalized) WT + MO1-piwil2 ZDB-PUB-091221-8
- hsd11b2: (viability) hsd11b2<ia33/ia33> (TU) ZDB-PUB-211129-59; (increased length) hsd11b2<ia33/ia33> (TU) ZDB-PUB-211129-59; (decreased amount) hsd11b2<ia33/ia33> (TU) ZDB-PUB-211129-59
- smarca4a: (decreased amount) smarca4a<hzu13/hzu13> ZDB-PUB-200802-8; (viability) smarca4a<a50/a50> (AB) ZDB-PUB-000505-15; (movement behavioral quality) smarca4a<a8/a8> (AB) ZDB-PUB-000505-15; 6 more
- ncaph: (ploidy) WT + MO1-ncaph ZDB-PUB-090716-9; (ploidy) WT + MO1-ncaph + MO4-tp53 ZDB-PUB-090716-9
- ctbp1l: (increased amount) TU + MO1-ctbp1l ZDB-PUB-190625-5
- rpsa: (decreased size) rpsa<hi1479Tg/+> (AB/TU) ZDB-PUB-090106-5
- nts: (increased amount) nts<biu18/biu18> ZDB-PUB-190429-8; (decreased amount) nts<biu18/biu18> ZDB-PUB-190429-8
- mtc: (lethal (sensu genetics)) mtc<ta221/ta221> ZDB-PUB-060503-2; (viability) mtc<ta221/ta221> ZDB-PUB-970210-20; (movement quality) mtc<ta221/ta221> ZDB-PUB-970210-20; 1 more
- gjd6: (lethal (sensu genetics)) gjd6<jk65/jk65> (TL) ZDB-PUB-080326-9
- notch1b: (decreased length) WT + CRISPR10-notch1b + CRISPR9-notch1b ZDB-PUB-250109-171
- fam76b: (decreased amount) fam76b<zf4124/zf4124> (TU) ZDB-PUB-231015-70; (increased amount) fam76b<zf4124/zf4124> (TU) ZDB-PUB-231015-70; (viability) fam76b<zf4124/zf4124> (TU) ZDB-PUB-231015-70
- cdkal1: (increased amount) jh1Tg; jh2Tg + MO1-cdkal1 ZDB-PUB-160311-1
- esf1: (dead) esf1<ouc5/ouc5> (TU) ZDB-PUB-180804-5; (dead) esf1<ouc4/ouc4> (TU) ZDB-PUB-180804-5; (increased amount) esf1<ouc3/ouc3> (TU) ZDB-PUB-180804-5; 2 more
- pkn2a: (anatomical axis decreased length) WT + MO1-pkn2a ZDB-PUB-151109-1
- vdra: (dead) vdr<tft100/tft100> (AB) ZDB-PUB-110119-23; (decreased amount) WT + MO2-vdra ZDB-PUB-161007-11; (decreased amount) vdra<zf735/zf735> ZDB-PUB-161007-11
- myhz2 (myosin, heavy polypeptide 2, fast muscle specific): (decreased length) myhz2<dmh31/+> ZDB-PUB-170825-12
- spag1a: (anterior-posterior axis curved dorsal) WT + MO1-spag1a ZDB-PUB-131010-15
- scube2: (movement behavioral quality) scube2<ty97/ty97> ZDB-PUB-970210-13; (movement behavioral quality) scube2<tz310b/tz310b> ZDB-PUB-970210-13; (decreased amount) scube2<as403/as403> (AB) ZDB-PUB-210401-11; 2 more
- unm_tu202: (shape) unm_tu202<tu202> ZDB-PUB-060503-2
- rnf121: (lethal (sensu genetics)) rnf121<tm342/tm342> ZDB-PUB-060503-2; (dead) rnf121<mi500/mi500> ZDB-PUB-150219-4; (viability) rnf121<tm342/tm342> ZDB-PUB-970210-34; 1 more
- nat8: (anterior-posterior axis decreased length) TU + MO2-nat8 ZDB-PUB-140816-15; (anterior-posterior axis decreased length) TU + MO1-nat8 ZDB-PUB-140816-15
- pou6f1: (increased amount) AB + MO1-pou6f1 ZDB-PUB-181118-6; (decreased amount) AB + MO1-pou6f1 ZDB-PUB-181118-6
- ino80e: (pigmented) WT + MO1-ino80e ZDB-PUB-120510-20
- kmt5c: (cell increased amount) is7Tg + MO2-kmt5c (AB) ZDB-PUB-220401-9; (cell increased distribution) is7Tg + MO2-kmt5c (AB) ZDB-PUB-220401-9
- itcha: (decreased length) WT + MO1-itcha + MO2-itcha + MO4-tp53 ZDB-PUB-141105-1
- adora2aa: (decreased amount) WT + MO3-adora2aa ZDB-PUB-180113-17
- unm_m773: (bent) unm_m773<m773> (AB) ZDB-PUB-060503-2; (shape) unm_m773<m773> (AB) ZDB-PUB-060503-2
- cxadr: (edematous) AB + MO1-cxadr ZDB-PUB-071210-42; (edematous) AB + MO2-cxadr ZDB-PUB-071210-42
- socs1b: (decreased amount) TU + MO1-socs1b ZDB-PUB-170308-8
- aoi: (lethal (sensu genetics)) aoi<tr222d/tr222d> ZDB-PUB-060503-2
- abcc6a: (decreased length) abcc6a<zf3475/zf3475> (AB) ZDB-PUB-210103-1; (viability) WT + MO1-abcc6a ZDB-PUB-150124-4; (decreased length) WT + MO1-abcc6a ZDB-PUB-100719-4; 14 more
- masp1: (increased curvature) AB + MO4-masp1 ZDB-PUB-170305-1; (increased curvature) AB + MO4-masp1 + MO4-tp53 ZDB-PUB-170305-1; (decreased amount) AB + MO4-masp1 ZDB-PUB-170305-1
- tbpl1: (lethal (sensu genetics)) trp<tm117d/tm117d> ZDB-PUB-060503-2
- star: (viability) star<ihb350/ihb350> ZDB-PUB-190724-5
- tfap2b: (decreased amount) WT + CRISPR1-tfap2b ZDB-PUB-220726-22
- catip: (curved) WT + MO1-catip ZDB-PUB-140402-20; (curved) WT + MO2-catip ZDB-PUB-140402-20
- si:dkey-165a24.9: (anterior-posterior axis curved) AB + MO1-si:dkey-165a24.9 ZDB-PUB-140821-3
- wnt5a: (anatomical axis morphology) WT + MO2-wnt5a ZDB-PUB-141123-7; (anatomical axis decreased length) WT + MO2-wnt5a ZDB-PUB-141123-7; (anatomical axis decreased length) WT + MO3-wnt5a ZDB-PUB-141123-7; 1 more
- h2az2a: (decreased amount) WT + MO1-h2az2a ZDB-PUB-200227-2
- myo6a: (locomotory behavior decreased process quality) AB + MO3-myo6a ZDB-PUB-220326-5; (response to auditory stimulus decreased process quality) AB + MO3-myo6a ZDB-PUB-220326-5
- usp40: (anterior-posterior axis decreased length) WT + MO2-usp40 ZDB-PUB-170204-11
- neu1: (increased amount) neu1<zf3377/zf3377> ZDB-PUB-220622-30; (increased distance whole organism) neu1<zf3377/zf3377> ZDB-PUB-210701-5; (increased amount) neu1<zf3377/zf3377> (RW) ZDB-PUB-200721-3; 7 more
- hsbp1b: (anterior-posterior axis increased curvature) WT + MO1-hsbp1b ZDB-PUB-140303-9; (decreased length) WT + MO1-hsbp1b ZDB-PUB-140303-9; (anterior-posterior axis increased curvature) WT + MO1-hsbp1b + MO4-tp53 ZDB-PUB-140303-9; 7 more
- cga: (decreased length) WT + MO1-cga ZDB-PUB-080722-6; (decreased pigmentation) WT + MO1-cga ZDB-PUB-080722-6; (morphology) WT + MO1-cga ZDB-PUB-080722-6
- unc45a: (lethal (sensu genetics)) unc45a<tr12/tr12> ZDB-PUB-060503-2; (viability) unc45a<tr12/tr12> ZDB-PUB-970210-25
- mrrf: (decreased size) mrrf<el639/el639> ZDB-PUB-170715-7
- nmur1a: (decreased length) nmur1a<ct827/ct827> ZDB-PUB-160219-7; (decreased weight) nmur1a<ct827/ct827> ZDB-PUB-160219-7
- chac1: (decreased life span) AB + MO1-chac1 ZDB-PUB-190614-4; (absent) AB + MO1-chac1 ZDB-PUB-190614-4
- oca2: (decreased pigmentation) TU + MO1-oca2 ZDB-PUB-160109-4; (decreased pigmentation) oca2<w77/w77> ZDB-PUB-140210-22; (decreased pigmentation) AB + CRISPR2-oca2 ZDB-PUB-190306-15
- polr1a: (shape) polr1a<hi3639Tg> ZDB-PUB-060503-2; (cell population proliferation decreased occurrence) polr1a<hi3639Tg/hi3639Tg> ZDB-PUB-180512-7; (decreased size) polr1a<hi3639Tg/hi3639Tg> ZDB-PUB-150429-13; 7 more
- emp2: (increased amount) emp2<mi1008/mi1008> (AB) ZDB-PUB-150813-9; (increased amount) emp2<mi1007/mi1007> (AB) ZDB-PUB-150813-9
- col6a4a: (decreased pigmentation) WT + MO1-col6a4a ZDB-PUB-150913-3; (decreased length) WT + MO1-col6a4a ZDB-PUB-150913-3; (refractivity) WT + MO1-col6a4a ZDB-PUB-150913-3; 1 more
- smarcal1 (SWI/SNF related, matrix associated, actin dependent regulator of chromatin, subfamily a-like 1): (pigment granule decreased amount) AB + MO1-smarcal1 ZDB-PUB-100105-21; (pigment granule decreased amount) AB + MO2-smarcal1 ZDB-PUB-100105-21
- uhi: (shape) uhi<m172> (AB) ZDB-PUB-060503-2; (shape) uhi<m476> (AB) ZDB-PUB-060503-2
- znf703: (decreased amount) WT + MO1-znf703 ZDB-PUB-150904-15; (anterior-posterior axis decreased length) WT + MO1-znf703 ZDB-PUB-150904-15
- ik: (dead) ik<zf3518/zf3518> ZDB-PUB-210402-1; (decreased amount) ik<zf3518/zf3518> ZDB-PUB-210402-1; (increased amount) ik<zf3518/zf3518> ZDB-PUB-210402-1; 1 more
- dazl: (lacks all parts of type germ line cell) dazl<ae57/+>; dazl<mu12/+> ZDB-PUB-210317-5; (lacks all parts of type gamete) dazl<ae57/+>; dazl<mu12/+> ZDB-PUB-210317-5
- flrt2: (decreased amount) flrt2<ihb415/ihb415> (AB) ZDB-PUB-230601-46; (decreased length) flrt2<ihb415/ihb415> (AB) ZDB-PUB-230601-46
- smc1al: (decreased length) smc1al<hi1113aTg> ZDB-PUB-141108-5; (necrotic) smc1al<hi1113aTg/hi1113aTg> ZDB-PUB-080826-21; (lethal (sensu genetics)) smc1al<hi1113aTg/hi1113aTg> ZDB-PUB-080826-21; 3 more
- kat2b: (dead) kat2b<co1008/co1008> (AB) ZDB-PUB-181115-3; (decreased amount) kat2b<co1008/co1008> (AB) ZDB-PUB-181115-3; (decreased amount) WT + CRISPR1-kat2b ZDB-PUB-171128-11
- stxbp3: (decreased length) stxbp3<hi2285Tg> ZDB-PUB-060503-2
- vtg1: (decreased life span) vtg1<inr101/inr101> (TU) ZDB-PUB-190807-7; (dead) vtg1<inr101/inr101> (TU) ZDB-PUB-190807-7
- ccdc57: (decreased amount) ccdc57<zf4094/zf4094> (AB) ZDB-PUB-230122-6; (decreased amount) ccdc57<zf4095/zf4095> (AB) ZDB-PUB-230122-6
- mt2: (decreased size) mt2<mu292/mu292> ZDB-PUB-150723-4; (increased amount) WT + MO1-mt2 ZDB-PUB-220907-16; (decreased size) mt2<mu290/mu290> ZDB-PUB-150723-4; 2 more
- sirt2: (increased amount) y1Tg + MO5-sirt2 ZDB-PUB-170214-321; (decreased amount) WT + MO2-sirt2 ZDB-PUB-190802-2
- ndst1a: (decreased length) WT + MO1-ndst1a + MO4-tp53 ZDB-PUB-150315-6; (has fewer parts of type swim bladder) WT + MO2-ndst1a + MO4-tp53 ZDB-PUB-150315-6; (has fewer parts of type swim bladder) WT + MO1-ndst1a + MO4-tp53 ZDB-PUB-150315-6; 1 more
- hdac5 (histone deacetylase 5): (increased amount) WT + MO4-hdac5 ZDB-PUB-180418-5
- h2af1al: (morphology) WT + MO1-h2af1al + MO4-tp53 ZDB-PUB-130903-47; (decreased amount) WT + MO1-h2af1al ZDB-PUB-130903-47; (morphology) WT + MO1-h2af1al ZDB-PUB-130903-47; 2 more
- sting1: (decreased pigmentation) WT + MO3-sting1 ZDB-PUB-150515-5
- unm_tf41b: (decreased mobility) unm_tf41b<tf41b/tf41b> ZDB-PUB-970210-34; (viability) unm_tf41b<tf41b/tf41b> ZDB-PUB-970210-34
- ptprz1b: (decreased distribution) ptprz1b<aa65/aa65>; ia5Tg; s843Tg (AB) ZDB-PUB-211116-6; (decreased amount) ptprz1b<aa65/aa65>; ia5Tg; s843Tg (AB) ZDB-PUB-211116-6; (increased amount) ptprz1b<aa65/aa65>; ia5Tg; s843Tg (AB) ZDB-PUB-211116-6
- caspa: (viability) WT + MO1-caspa ZDB-PUB-030117-3
- panx1b: (decreased amount) panx1b<yku2/yku2> (TL) ZDB-PUB-211116-14; (increased length) panx1b<yku2/yku2> (TL) ZDB-PUB-211116-14; (viability) panx1b<yku2/yku2> (TL) ZDB-PUB-211116-14; 1 more
- elmo2: (increased amount) elmo2<zf3696/zf3696>; y1Tg ZDB-PUB-220726-21; (fatty acid increased amount) elmo2<zf3696/zf3696>; y1Tg ZDB-PUB-220726-21; (decreased amount) elmo2<zf3696/zf3696>; y1Tg ZDB-PUB-220726-21
- luc: (movement behavioral quality) luc<ty18/ty18> ZDB-PUB-970210-9; (decreased length) luc<ty18/ty18> ZDB-PUB-970210-9; (shape) luc<ty18/ty18> ZDB-PUB-970210-9; 5 more
- zwa: (decreased behavioural activity) zwa<tp93/tp93> ZDB-PUB-970210-34; (decreased behavioural activity) zwa<tj213/tj213> ZDB-PUB-970210-34
- myo18aa: (anterior-posterior axis bent) WT + TALEN1-myo18aa ZDB-PUB-140828-5; (anterior-posterior axis shortened) WT + MO1-myo18aa ZDB-PUB-140828-5; (anterior-posterior axis shortened) WT + TALEN1-myo18aa ZDB-PUB-140828-5
- amotl2a: (cortical actin cytoskeleton disorganized) TU + MO1-amotl2a ZDB-PUB-070303-6; (yolk syncytial layer cellular motility) TU + MO1-amotl2a ZDB-PUB-070303-6; (EVL cellular motility) TU + MO1-amotl2a ZDB-PUB-070303-6; 7 more
- mafba: (decreased pigmentation) sd2Tg; y1Tg + MO1-mafba ZDB-PUB-050818-2; (edematous) sd2Tg; y1Tg + MO1-mafba ZDB-PUB-050818-2
- ddx41: (increased amount) ddx41<sa14887/sa14887> ZDB-PUB-210326-7; (cell increased amount) ddx41<sa14887/sa14887> ZDB-PUB-210326-7; (cell increased distribution) ddx41<sa14887/sa14887> ZDB-PUB-210326-7; 2 more
- unm_m746: (shape) unm_m746<m746> (AB) ZDB-PUB-060503-2
- dync2li1: (decreased length) WT + MO1-dync2li1 ZDB-PUB-090601-13
- fgf10b: (curved ventral) WT + MO2-fgf10b + MO3-fgf10b ZDB-PUB-140513-258
- srrt: (curved dorsal) srrt<hi591Tg/hi591Tg> ZDB-PUB-040708-1
- blp: (curved ventral) blp<m348> (AB) ZDB-PUB-990105-3; (shape) blp<m348> (AB) ZDB-PUB-060503-2
- dctn2: (lethal (sensu genetics)) dctn2<jj50/jj50> (AB) ZDB-PUB-090814-9
- polg: (mitochondrial chromosome decreased amount) polg<sa9574/sa9574> ZDB-PUB-210121-11; (mitochondrial chromosome decreased amount) polg<muz120/muz120> (AB) ZDB-PUB-151101-7; (decreased amount) polg<muz120/+> (AB) ZDB-PUB-151101-7; 22 more
- kif17: (morphology) WT + MO2-kif17 ZDB-PUB-100726-14; (morphology) WT + MO3-kif17 ZDB-PUB-100726-14
- eif2b2: (decreased size) eif2b2<sa17223/sa17223> ZDB-PUB-201212-20; (dead) eif2b2<sa17223/sa17223> ZDB-PUB-201212-20
- unm_m763: (shape) unm_m763<m763> (AB) ZDB-PUB-060503-2
- ruc: (increased size) ruc<s869/s869> (TL) ZDB-PUB-070614-17
- stp_m365: (decreased length) stp_m365<m365/m365> (AB) ZDB-PUB-970210-31
- abraa: (apical-basal axis relative to substrate increased curvature) WT + MO1-abraa ZDB-PUB-120724-16
- frks: (lethal (sensu genetics)) frks<th35d/th35d> ZDB-PUB-060503-2
- ift57: (shape) ift57<hi3417Tg> ZDB-PUB-060503-2
- pycr3: (decreased length) WT + MO1-pycr3 ZDB-PUB-170214-54
- unm_m542: (shape) unm_m542<m542> (AB) ZDB-PUB-060503-2
- shm: (bent) shm<mi158> ZDB-PUB-060503-2
- nr2f1a: (dead) nr2f1a<sud21/sud21> ZDB-PUB-240124-11
- neo1b: (decreased pigmentation) AB + CRISPR1-neo1b + CRISPR2-neo1b ZDB-PUB-190811-5; (anterior-posterior axis shortened) AB + CRISPR1-neo1b + CRISPR2-neo1b ZDB-PUB-190811-5
- kera (keratocan): (dead) WT + MO1-kera ZDB-PUB-071108-7
- atp1a1a.1: (lethal (sensu genetics)) atp1a1a.1<to273a/to273a> ZDB-PUB-060503-2; (viability) atp1a1a.1<to273a/to273a> ZDB-PUB-970210-17; (lethal (sensu genetics)) atp1a1a.1<m273/m273> (AB) ZDB-PUB-060503-2; 14 more
- dre-mir-19b: (decreased amount) WT + MO1-dre-mir-19b ZDB-PUB-161103-6; (increased amount) WT + MO2-dre-mir-19b ZDB-PUB-161103-6; (decreased amount) WT + MO2-dre-mir-19b ZDB-PUB-161103-6
- gmfb: (absent) gmfb<zf2158/zf2158> ZDB-PUB-180418-43
- mdka: (decreased amount) mdka<cn105/cn105> ZDB-PUB-210525-9; (decreased length) mdka<mi5001/mi5001> (AB) ZDB-PUB-191231-4; (decreased pigmentation) mdka<mi5001/mi5001> (AB) ZDB-PUB-191231-4; 1 more
- nlrc3l: (inflamed) nlrc3l<st73/st73>; gl22Tg ZDB-PUB-140130-1; (has fewer parts of type macrophage) nlrc3l<st73/st73>; gl22Tg ZDB-PUB-140130-1
- ano6 (anoctamin 6): (decreased length) zf565Tg + MO1-ano6 ZDB-PUB-141112-7; (anterior-posterior axis curved ventral) zf565Tg + MO1-ano6 ZDB-PUB-141112-7
- dio3b: (decreased length) WIK + MO1-dio3b ZDB-PUB-160124-2; (decreased length) AB + MO2-dio3b ZDB-PUB-140710-8; (decreased length) AB + MO3-dio3b ZDB-PUB-140710-8; 2 more
- unm_tb222c: (decreased mobility) unm_tb222c<tb222c/tb222c> ZDB-PUB-970210-34
- dhx15: (decreased amount) dhx15<zf3775/zf3775> (AB) ZDB-PUB-230213-23; (decreased amount) dhx15<idb1/idb1>; la116Tg; zf3396Tg ZDB-PUB-240414-12; (increased amount) dhx15<hg92/hg92> ZDB-PUB-191108-19; 7 more
- exb: (shape) exb<cm13> ZDB-PUB-060503-2
- ago2: (decreased amount) ago2<ya100/ya100> ZDB-PUB-190212-6
- sfpq: (edematous) sfpq<hi1779Tg/hi1779Tg> ZDB-PUB-040708-1; (increased curvature) sfpq<kg41/kg41> ZDB-PUB-170411-8; (decreased length) sfpq<kg41/kg41> ZDB-PUB-170411-8; 14 more
- ppargc1b: (decreased amount) WT + MO1-ppargc1b ZDB-PUB-190422-21
- gja4 (gap junction protein alpha 4): (mottled) gja4<ou2025/ou2025> ZDB-PUB-151125-6
- bin1b: (decreased amount) AB + MO2-bin1b ZDB-PUB-230720-91; (curved) WT + MO1-bin1b ZDB-PUB-111206-4; (decreased amount) AB + MO1-bin1b ZDB-PUB-230720-91
- slc12a2 (solute carrier family 12 member 2): (movement behavioral quality) slc12a2<to27d/to27d> ZDB-PUB-970210-20; (balance) slc12a2<to27d/to27d> ZDB-PUB-970210-20; (viability) slc12a2<to27d/to27d> ZDB-PUB-970210-20; 11 more
- wnt8a: (dead) WT + MO1-wnt8a + MO2-wnt8a + MO7-wnt8a ZDB-PUB-140210-26; (wholly dorsalized) WT + MO1-wnt8a + MO2-wnt8a + MO7-wnt8a ZDB-PUB-140210-26; (absent) WT + MO1-wnt8a ZDB-PUB-150904-15; 12 more
- ehd1b (EH domain containing 1b): (decreased amount) AB + MO1-ehd1b + MO4-tp53 ZDB-PUB-220213-6
- myog: (decreased weight) myog<kg125/kg125> (TL) ZDB-PUB-181014-2; (decreased amount) myog<kg125/kg125> (TL) ZDB-PUB-181014-2; (decreased weight) myog<kg128/kg128> (TL) ZDB-PUB-181014-2
- vrtn: (wholly ventralized) vrtn<sdu1/sdu1> ZDB-PUB-170921-8; (increased amount) vrtn<sdu1/sdu1> ZDB-PUB-170921-8; (wholly ventralized) vrtn<sdu1> ZDB-PUB-170921-8; 1 more
- sybu: (wholly ventralized) sybu<rk4/rk4> (TL) ZDB-PUB-100223-11; (anatomical region absent) sybu<rk4/rk4> (TL) ZDB-PUB-100223-11; (wholly ventralized) sybu<rk4> (AB, TL) ZDB-PUB-060503-2
- slc40a1: (decreased amount) slc40a1<tp85c/tp85c> ZDB-PUB-160519-28
- sph: (shape) sph<cm24> ZDB-PUB-060503-2
- med23: (Melanin decreased amount) WT + MO1-med23 ZDB-PUB-170824-1; (dead) WT + MO1-med23 ZDB-PUB-150108-7; (decreased length) WT + MO1-med23 ZDB-PUB-120927-24; 11 more
- cygb2: (nitric oxide decreased amount) cygb2<pt801a/pt801a> (AB) ZDB-PUB-231215-10; (decreased amount) cygb2<pt801a/pt801a> (AB) ZDB-PUB-231215-10; (3',5'-cyclic GMP decreased amount) cygb2<pt801a/pt801a> (AB) ZDB-PUB-231215-10
- mir125b-1: (decreased life span) y1Tg + MO3-mir125b-1 ZDB-PUB-190902-3; (morphology) y1Tg + MO3-mir125b-1 ZDB-PUB-190902-3
- tcf7l2: (lethal (sensu genetics)) tcf7l2<zf55/+> ZDB-PUB-070912-3; (decreased amount) tcf7l2<zf55/zf55> ZDB-PUB-200530-6; (decreased length) tcf7l2<zf55/zf55> ZDB-PUB-070912-3; 2 more
- mc3r: (increased amount) WT + MO1-mc3r ZDB-PUB-130703-28
- uspl1: (shape) uspl1<hi3662Tg> ZDB-PUB-060503-2; (viability) uspl1<hi3662Tg/hi3662Tg> ZDB-PUB-040708-1
- disp2: (curved ventral) WT + MO1-disp2 ZDB-PUB-080630-19
- rpl28: (decreased size) rpl28<hi3893Tg/+> (AB/TU) ZDB-PUB-090106-5
- ltbp3: (decreased amount) WT + MO2-ltbp3 ZDB-PUB-170105-5; (lacks all parts of type ventral aorta) WT + MO2-ltbp3 ZDB-PUB-110609-24
- mir27a: (increased amount) AB + MO2-mir27a ZDB-PUB-170621-12
- nfixa: (dead) AB + MO1-nfixa ZDB-PUB-130403-11; (decreased mobility) AB + MO1-nfixa ZDB-PUB-130403-11
- ednraa: (vasopressin decreased amount) ednraa<tj262/tj262> (AB) ZDB-PUB-190301-5
- si:ch211-195b15.7 (si:ch211-195b15.7): (anterior-posterior axis curved) AB + MO1-si:ch211-195b15.7 ZDB-PUB-140821-3
- alkal2a: (decreased amount) alkal2a<ya340/ya340> (AB) ZDB-PUB-171029-7
- dhrs12la (dehydrogenase/reductase 12-like a): (decreased length) WT + MO2-dhrs12la ZDB-PUB-191110-8; (decreased length) WT + MO1-dhrs12la ZDB-PUB-191110-8; (increased amount) WT + MO1-dhrs12la ZDB-PUB-191110-8; 1 more
- apoc1: (malformed) WT + MO3-apoc1 ZDB-PUB-131204-4
- ddx27: (decreased amount) ddx27<zf3030/zf3030> ZDB-PUB-180711-10; (increased amount) ddx27<zf3030/zf3030> ZDB-PUB-180711-10
- mlh1: (brood viability) mlh1<hu1919/hu1919> (AB/TL) ZDB-PUB-070210-16; (apoptotic) mlh1<hu1919/hu1919> (AB/TL) ZDB-PUB-070210-16; (necrotic) mlh1<hu1919/hu1919> (AB/TL) ZDB-PUB-070210-16; 5 more
- macir (macrophage immunometabolism regulator): (curved ventral) WT + MO1-macir ZDB-PUB-120416-1
- adgra2: (decreased life span) adgra2<sj22/sj22>; sj1Tg; y1Tg ZDB-PUB-170404-17
- cited2: (decreased life span) AB + MO2-cited2 ZDB-PUB-190807-2; (decreased life span) AB + MO1-cited2 + MO2-cited2 ZDB-PUB-190807-2; (curved) AB + MO1-cited2 + MO2-cited2 ZDB-PUB-190807-2; 3 more
- pcsk7: (dead) AB + MO1-pcsk7 ZDB-PUB-131202-1; (dead) AB + MO1-pcsk7 + MO2-pcsk7 ZDB-PUB-131202-1; (dead) AB + MO1-pcsk7 + MO4-tp53 ZDB-PUB-131202-1; 1 more
- opn1sw2: (increased amount) opn1sw2<zf3924/zf3924> (AB) ZDB-PUB-231204-9; (decreased amount) opn1sw2<zf3924/zf3924> (AB) ZDB-PUB-231204-9
- dnaaf1: (increased curvature) dnaaf1<hu255H/hu255H> (TL) ZDB-PUB-080414-5; (lethal (sensu genetics)) dnaaf1<hu255H/hu255H> (TL) ZDB-PUB-080414-5; (edematous) dnaaf1<hu255H/hu255H> (TL) ZDB-PUB-080414-5; 2 more
- gmds: (dead) gmds<rw685/rw685>; rw0Tg ZDB-PUB-090417-11
- chp1 (calcineurin like EF-hand protein 1): (contractility) ml2Tg + MO1-chp1 ZDB-PUB-180131-3; (movement quality) ml2Tg + MO1-chp1 ZDB-PUB-180131-3
- prdm12b: (decreased life span) prdm12b<um319/um319> ZDB-PUB-190301-1; (decreased life span) prdm12b<um318/um318> ZDB-PUB-190301-1
- wnt16: (decreased amount) wnt16<zf3561/zf3561> (AB) ZDB-PUB-210703-25
- tspan4a: (migrasome decreased amount) TU + MO1-tspan4a ZDB-PUB-190803-9; (migrasome decreased amount) tspan4a<tsu2cd/tsu2cd> ZDB-PUB-190803-9
- pcdh15a: (unbalanced) pcdh15a<tc256e/tc256e> ZDB-PUB-970210-34; (decreased behavioural activity) pcdh15a<tc256e/tc256e> ZDB-PUB-970210-34; (circling) pcdh15a<tc256e/tc256e> ZDB-PUB-970210-34; 3 more
- mep1ba: (dead) WT + MO1-mep1ba ZDB-PUB-100126-17
- zgc:92360: (anterior-posterior axis shortened) WT + MO1-zgc:92360 ZDB-PUB-130416-20; (dead) WT + MO1-zgc:92360 ZDB-PUB-130416-20
- rnf113a (ring finger protein 113A): (shape) rnf113a<hi3013Tg> ZDB-PUB-060503-2
